Organism: Homo sapiens
Source: Harmonizome dataset DisGeNET Gene-Disease Associations
Set type: disease
Association: gene-disease associations curated from genetic association studies
Measurement: genetic association by data aggregation from genome-wide association and other genetic association studies

Genes (73):
- KIT (KIT proto-oncogene, receptor tyrosine kinase)
- LNPEP (leucyl and cystinyl aminopeptidase)
- TUBB3 (tubulin beta 3 class III)
- PTGES2 (prostaglandin E synthase 2)
- GGH (gamma-glutamyl hydrolase)
- MGMT (O-6-methylguanine-DNA methyltransferase)
- CD274 (CD274 molecule)
- SALL3 (spalt like transcription factor 3)
- BRD4 (bromodomain containing 4)
- HMGCR (3-hydroxy-3-methylglutaryl-CoA reductase)
- SOX2 (SRY-box transcription factor 2)
- SETD2 (SET domain containing 2, histone lysine methyltransferase)
- SORBS1 (sorbin and SH3 domain containing 1)
- PCNA (proliferating cell nuclear antigen)
- RPL17-C18orf32 (RPL17-C18orf32 readthrough)
- TYMS (thymidylate synthetase)
- CD70 (CD70 molecule)
- PDCD1 (programmed cell death 1)
- CFLAR (CASP8 and FADD like apoptosis regulator)
- BAP1 (BRCA1 associated deubiquitinase 1)
- HMGB1 (high mobility group box 1)
- PIK3CB (phosphatidylinositol-4,5-bisphosphate 3-kinase catalytic subunit beta)
- SLC7A5 (solute carrier family 7 member 5)
- ERCC1 (ERCC excision repair 1, endonuclease non-catalytic subunit)
- DNMT3A (DNA methyltransferase 3 alpha)
- CLIC2 (CLIC family member 2)
- NGF (nerve growth factor)
- SMARCA4 (SWI/SNF related BAF chromatin remodeling complex subunit ATPase 4)
- PLIN2 (perilipin 2)
- ABCE1 (ATP binding cassette subfamily E member 1)
- PIK3CA (phosphatidylinositol-4,5-bisphosphate 3-kinase catalytic subunit alpha)
- MT-CO2 (mitochondrially encoded cytochrome c oxidase II)
- CDK2 (cyclin dependent kinase 2)
- ASXL1 (ASXL transcriptional regulator 1)
- CD74 (CD74 molecule)
- PDGFRA (platelet derived growth factor receptor alpha)
- HRAS (HRas proto-oncogene, GTPase)
- CDKN2A (cyclin dependent kinase inhibitor 2A)
- IGF1 (insulin like growth factor 1)
- SERPINB6 (serpin family B member 6)
- HACD1 (3-hydroxyacyl-CoA dehydratase 1)
- PIK3CG (phosphatidylinositol-4,5-bisphosphate 3-kinase catalytic subunit gamma)
- PTGS2 (prostaglandin-endoperoxide synthase 2)
- CAP1 (cyclase associated actin cytoskeleton regulatory protein 1)
- CDK4 (cyclin dependent kinase 4)
- SNCA (synuclein alpha)
- RPL17 (ribosomal protein L17)
- VEGFA (vascular endothelial growth factor A)
- TAB1 (TGF-beta activated kinase 1 (MAP3K7) binding protein 1)
- PBRM1 (polybromo 1)
- TP53 (tumor protein p53)
- AR (androgen receptor)
- IDO1 (indoleamine 2,3-dioxygenase 1)
- KRAS (KRas proto-oncogene, GTPase)
- SPATA2 (spermatogenesis associated 2)
- NUTM1 (NUT midline carcinoma family member 1)
- DPYD (dihydropyrimidine dehydrogenase)
- PTGES (prostaglandin E synthase)
- PTEN (phosphatase and tensin homolog)
- HSPA5 (heat shock protein family A (Hsp70) member 5)
- GTF2I (general transcription factor IIi)
- SMAD4 (SMAD family member 4)
- GNG4 (G protein subunit gamma 4)
- HOXD9 (homeobox D9)
- PIK3CD (phosphatidylinositol-4,5-bisphosphate 3-kinase catalytic subunit delta)
- TET2 (tet methylcytosine dioxygenase 2)
- HDAC9 (histone deacetylase 9)
- CA9 (carbonic anhydrase 9)
- CYLD (CYLD lysine 63 deubiquitinase)
- FOXP3 (forkhead box P3)
- SMUG1 (single-strand-selective monofunctional uracil-DNA glycosylase 1)
- EGFR (epidermal growth factor receptor)
- MSLN (mesothelin)

Set: Thymic Carcinoma
A thymus cancer that derives_from epithelial cells. The tumor cells in a thymic carcinoma look very different from the normal cells of the thymus, grow more quickly, and have usually spread to other parts of the body when the cancer is found. (Human Disease Ontology, DOID_3284)
Link: https://www.disgenet.org/browser/0/1/0/C0205969
